Gene list: mmu-miR-544-5p
Species: Mus musculus
Database: Enrichr library miRTarBase 2017
Set type: experimentally supported targets of a microRNA
Resource: http://mirtarbase.mbc.nctu.edu.tw/

Genes (31):
Churc1, Ppm1k, Ptcra, Synrg, Lcmt2, Irak1, Cdc23, Wdr59, Sspn, Glod4, Cpm, Slc24a2, Comt, Wdr89, Ago1, Sap18, Ankfy1, Nip7, Btaf1, Mvb12b, Rmi2, Fhdc1, C12ORF29, Cadm3, Mrpl9,
Brip1, Cflar, Agrn, Nphs2, Fzd2, Trip12
